Organism: Homo sapiens
Source: Harmonizome dataset HMDB Metabolites of Enzymes
Set type: metabolite
Association: protein-metabolite associations by manual literature curation
Measurement: association by literature curation

Genes (34):
- APOA1 (apolipoprotein A1)
- APOA4 (apolipoprotein A4)
- APOA5 (apolipoprotein A5)
- APOB (apolipoprotein B)
- APOC3 (apolipoprotein C3)
- APOE (apolipoprotein E)
- CD36 (CD36 molecule (CD36 blood group))
- CEL (carboxyl ester lipase)
- CES1 (carboxylesterase 1)
- CETP (cholesteryl ester transfer protein)
- CPT1A (carnitine palmitoyltransferase 1A)
- CPT1B (carnitine palmitoyltransferase 1B)
- CPT2 (carnitine palmitoyltransferase 2)
- DGAT1 (diacylglycerol O-acyltransferase 1)
- DGAT2 (diacylglycerol O-acyltransferase 2)
- LIPA (lipase A, lysosomal acid type)
- LIPC (lipase C, hepatic type)
- LIPE (lipase E, hormone sensitive type)
- LIPF (lipase F, gastric type)
- LIPG (lipase G, endothelial type)
- LPL (lipoprotein lipase)
- MGLL (monoglyceride lipase)
- MOGAT1 (monoacylglycerol O-acyltransferase 1)
- MOGAT2 (monoacylglycerol O-acyltransferase 2)
- MOGAT3 (monoacylglycerol O-acyltransferase 3)
- MTTP (microsomal triglyceride transfer protein)
- P4HB (prolyl 4-hydroxylase subunit beta)
- PLB1 (phospholipase B1)
- PNLIP (pancreatic lipase)
- PNLIPRP1 (pancreatic lipase related protein 1)
- PNLIPRP2 (pancreatic lipase related protein 2 (gene/pseudogene))
- PNPLA3 (patatin like domain 3, 1-acylglycerol-3-phosphate O-acyltransferase)
- PNPLA4 (patatin like domain 4, phospholipase and triacylglycerol lipase)
- SLC27A1 (solute carrier family 27 member 1)

Set: TG(18:2(9Z,12Z)/22:2(13Z,16Z)/22:2(13Z,16Z))
Link: http://www.hmdb.ca/metabolites/HMDB52701
